Organism: Drosophila melanogaster
Source: Gene Ontology annotations
Aspect: molecular function
Evidence codes: IDA direct assay

Genes annotated directly (3):
- 7B2 (7B2): enables, IDA PMID:10749852
- CG40160 (uncharacterized protein): enables, IDA (part of melanization defense response; part of zymogen activation; has input Sp7) PMID:37781370
- CG5390 (uncharacterized protein): enables, IDA (part of melanization defense response; part of zymogen activation; has input Sp7) PMID:37781370

Further genes annotated to more specific terms (15):
Asx bur CG6420 CG9062 Cyt-c-d Dredd eIF3m ntc pip REG Rpn13 ScsbetaA srw tsg ttm50

GO term: peptidase activator activity
Binds to and increases the activity of a peptidase.
Identifier: GO:0016504
Parent terms: is a enzyme activator activity; is a peptidase regulator activity
Child terms with annotated genes: peptidase activator activity involved in apoptotic process (4); deubiquitinase activator activity (4); endopeptidase activator activity (7)
